Organism: Canis lupus familiaris
Source: Gene Ontology annotations
Aspect: biological process
Evidence codes: IBA biological aspect of ancestor; IEA electronic annotation

Genes annotated directly (4):
- SEMA3F (semaphorin 3F): involved in, IBA; IEA
- NRP2 (neuropilin 2): involved in, IEA
- FN1 (fibronectin 1): involved in, IEA
- SEMA3A (semaphorin 3A): involved in, IBA

GO term: neural crest cell migration involved in autonomic nervous system development
Any neural crest cell migration that is involved in autonomic nervous system development.
Identifier: GO:1901166
Parent terms: is a neural crest cell migration; part of autonomic nervous system development
